UDP-glucose:hexose-1-phosphate uridylyltransferase activity
Rattus norvegicus, Gene Ontology annotations

Catalysis of the reaction: alpha-D-galactose 1-phosphate + UDP-D-glucose = alpha-D-glucose 1-phosphate + UDP-D-galactose.

Identifier: GO:0008108
Parent terms: is a uridylyltransferase activity
Aspect: molecular function
Evidence codes: IBA biological aspect of ancestor; IEA electronic annotation; ISO sequence orthology; ISS sequence or structural similarity

Genes annotated directly (1):
- Galt (galactose-1-phosphate uridylyltransferase): enables, IEA; ISS; IBA; ISO
